GO term: mitogen-activated protein kinase kinase binding
Species: Canis lupus familiaris
Database: Gene Ontology annotations
Description: Binding to a mitogen-activated protein kinase kinase, a protein that can phosphorylate a MAP kinase.
Identifier: GO:0031434
Synonyms: MAPKK binding
Parent terms: is a protein kinase binding
Aspect: molecular function
Evidence codes: IBA biological aspect of ancestor; IEA electronic annotation

Genes annotated directly (3):
- TRIB1 (tribbles pseudokinase 1): enables, IBA; IEA
- TRIB2 (tribbles pseudokinase 2): enables, IBA; IEA
- TRIB3 (tribbles pseudokinase 3): enables, IBA; IEA

Genes annotated directly: enables, IEA (6):
- ACE (angiotensin I converting enzyme)
- IGBP1 (immunoglobulin binding protein 1)
- KSR1 (kinase suppressor of ras 1)
- KSR2 (kinase suppressor of ras 2)
- PIN1 (peptidylprolyl cis/trans isomerase, NIMA-interacting 1)
- TAOK2 (TAO kinase 2)
